# Rutin

Organism: Homo sapiens
Source: Harmonizome dataset CTD Gene-Chemical Interactions
Set type: chemical
Association: gene-chemical associations by manual literature curation
Measurement: association by literature curation

A rutinoside that is quercetin with the hydroxy group at position C-3 substituted with glucose and rhamnose sugar groups. (Chemical Entities of Biological Interest Ontology, CHEBI_28527)

Genes (30):
CAT, PTGS2, ARNT, RELA, CXCL8, GSR, TNF, ACLY, CYP1B1, IL1B, EGFR, NFKBIA, CASP3, CCL2, TGFA, BAX, AHR, BCL2, CXCL10, NOS2, IL6, JUN, CASP7, CBR1, MAPK3,
MAPK1, IGF1R, IRS1, IFNG, VEGFA

Link: http://ctdbase.org/detail.go?type=chem&acc=D012431
